# positive regulation of attachment of spindle microtubules to kinetochore (GO:0051987)

Organism: Mus musculus
Source: miEAA, GO Annotations indirect mature

microRNAs (2):
mmu-miR-199a-5p, mmu-miR-149-5p
